GO term: D-amino-acid dehydrogenase activity
Species: Escherichia coli K-12
Database: Gene Ontology annotations
Description: Catalysis of the reaction: a D-alpha-amino acid + a quinone + H2O = a 2-oxocarboxylate + a quinol + NH4+.
Identifier: GO:0008718
Synonyms: D-amino-acid:(acceptor) oxidoreductase (deaminating); D-amino-acid:acceptor oxidoreductase (deaminating)
Parent terms: is a oxidoreductase activity, acting on the CH-NH2 group of donors
Aspect: molecular function
Evidence codes: IBA biological aspect of ancestor; IDA direct assay; IEA electronic annotation

Genes annotated directly (1):
- dadA (D-amino acid dehydrogenase): enables, IDA PMID:13292; IDA PMID:6131836; IEA; IBA
